Organism: Rattus norvegicus
Source: Rat Genome Database disease ontology annotations
Evidence codes: ISO sequence orthology

Genes annotated directly (15):
- Cftr (CF transmembrane conductance regulator): treatment, ISO PMID:23749967
- Cr2 (complement C3d receptor 2): exacerbates, ISO PMID:19388171
- Son (SON DNA and RNA binding protein): ISO PMID:34883209
- Cdkn1b (cyclin-dependent kinase inhibitor 1B): ISO PMID:20081832
- Nrg1 (neuregulin 1): ISO PMID:19362585
- Cd274 (CD274 molecule): ISO PMID:24187568
- Mavs (mitochondrial antiviral signaling protein): treatment, ISO PMID:31461653
- Ccl2 (C-C motif chemokine ligand 2): ISO PMID:12707338
- Cd8a (CD8 subunit alpha): ISO PMID:28355204
- Il33 (interleukin 33): ISO PMID:28401938
- Rnasel (ribonuclease L): ISO PMID:23913960
- Hbb-b1 (hemoglobin, beta adult major chain): severity, ISO PMID:38296292
- Ptpn11 (protein tyrosine phosphatase, non-receptor type 11): ISO PMID:31782850
- Clk1 (CDC-like kinase 1): ISO PMID:34883209
- Mir21 (microRNA 21): ameliorates, ISO PMID:27448447

Further genes annotated to more specific terms (118):
- Abo (ABO, alpha 1-3-N-acetylgalactosaminyltransferase and alpha 1-3-galactosyltransferase)
- Ace2 (angiotensin converting enzyme 2)
- Aicda (activation-induced cytidine deaminase)
- Atf3 (activating transcription factor 3)
- Atm (ATM serine/threonine kinase)
- Btk (Bruton tyrosine kinase)
- C3 (complement C3)
- Casp1 (caspase 1)
- Cat (catalase)
- Ccl11 (C-C motif chemokine ligand 11)
- Ccl28 (C-C motif chemokine ligand 28)
- Ccl5 (C-C motif chemokine ligand 5)
- Ccr5 (C-C motif chemokine receptor 5)
- Cd14 (CD14 molecule)
- Cd209c (CD209c molecule)
- Cd209d (CD209d molecule)
- Cd28 (Cd28 molecule)
- Cd40 (CD40 molecule)
- Cd80 (Cd80 molecule)
- Cd86 (CD86 molecule)
- Crp (C-reactive protein)
- Csf2 (colony stimulating factor 2)
- Cxcl1 (C-X-C motif chemokine ligand 1)
- Cxcl10 (C-X-C motif chemokine ligand 10)
- Cxcl2 (C-X-C motif chemokine ligand 2)
- Ddx60 (DEXD/H-box helicase 60)
- Duox1 (dual oxidase 1)
- Duox2 (dual oxidase 2)
- Egr1 (early growth response 1)
- Eif2ak2 (eukaryotic translation initiation factor 2-alpha kinase 2)
- Foxp2 (forkhead box P2)
- Gbp1 (guanylate binding protein 1)
- Herc6 (HECT and RLD domain containing E3 ubiquitin protein ligase family member 6)
- Ido1 (indoleamine 2,3-dioxygenase 1)
- Ifi27 (interferon, alpha-inducible protein 27)
- Ifi35 (interferon-induced protein 35)
- Ifi44 (interferon-induced protein 44)
- Ifi44l (interferon-induced protein 44-like)
- Ifih1 (interferon induced with helicase C domain 1)
- Ifit2 (interferon-induced protein with tetratricopeptide repeats 2)
- Ifit3 (interferon-induced protein with tetratricopeptide repeats 3)
- Ifitm3 (interferon induced transmembrane protein 3)
- Il10 (interleukin 10)
- Il12b (interleukin 12B)
- Il13 (interleukin 13)
- Il15 (interleukin 15)
- Il15ra (interleukin 15 receptor subunit alpha)
- Il17a (interleukin 17A)
- Il17ra (interleukin 17 receptor A)
- Il18 (interleukin 18)
- Il1a (interleukin 1 alpha)
- Il1b (interleukin 1 beta)
- Il1rn (interleukin 1 receptor antagonist)
- Il2 (interleukin 2)
- Il21 (interleukin 21)
- Il22 (interleukin 22)
- Il27 (interleukin 27)
- Il4 (interleukin 4)
- Il6 (interleukin 6)
- Irf5 (interferon regulatory factor 5)
- Irf7 (interferon regulatory factor 7)
- Isg15 (ISG15 ubiquitin-like modifier)
- Klrk1 (killer cell lectin like receptor K1)
- Lamp3 (lysosome associated membrane protein 3)
- Ly6e (lymphocyte antigen 6 family member E)
- Lyst (lysosomal trafficking regulator)
- Map3k8 (mitogen-activated protein kinase kinase kinase 8)
- Mapk8 (mitogen-activated protein kinase 8)
- Marco (macrophage receptor with collagenous structure)
- Mir146a (microRNA 146a)
- Mmp9 (matrix metallopeptidase 9)
- Mx1 (MX dynamin like GTPase 1)
- Mx2 (MX dynamin like GTPase 2)
- Ncr1 (natural cytotoxicity triggering receptor 1)
- Nos1 (nitric oxide synthase 1)
- Nos2 (nitric oxide synthase 2)
- Oas1a (2'-5' oligoadenylate synthetase 1A)
- Oas2 (2'-5' oligoadenylate synthetase 2)
- Oas3 (2'-5'-oligoadenylate synthetase 3)
- Oasl (2'-5'-oligoadenylate synthetase-like)
- Parp12 (poly (ADP-ribose) polymerase family, member 12)
- Pik3cg (phosphatidylinositol-4,5-bisphosphate 3-kinase, catalytic subunit gamma)
- Plac8 (placenta associated 8)
- Plscr1 (phospholipid scramblase 1)
- Ppia (peptidylprolyl isomerase A)
- Prf1 (perforin 1)
- Ptgs2 (prostaglandin-endoperoxide synthase 2)
- Rig1 (RNA sensor RIG-1)
- Ripk3 (receptor-interacting serine-threonine kinase 3)
- Rsad2 (radical S-adenosyl methionine domain containing 2)
- RT1-Db1 (RT1 class II, locus Db1)
- RT1-M3-1 (RT1 class Ib, locus M3, gene 1)
- Rtp4 (receptor (chemosensory) transporter protein 4)
- Samd9 (sterile alpha motif domain containing 9)
- Serping1 (serpin family G member 1)
- Sftpd (surfactant protein D)
- Siglec1 (sialic acid binding Ig like lectin 1)
- Slc22a8 (solute carrier family 22 member 8)
- Stat1 (signal transducer and activator of transcription 1)
- Stat2 (signal transducer and activator of transcription 2)
- Tdrd7 (tudor domain containing 7)
- Tlr2 (toll-like receptor 2)
- Tlr3 (toll-like receptor 3)
- Tmprss11d (transmembrane serine protease 11D)
- Tmprss4 (transmembrane serine protease 4)
- Tnf (tumor necrosis factor)
- Tnfaip6 (TNF alpha induced protein 6)
- Tnfrsf1a (TNF receptor superfamily member 1A)
- Tnfsf10 (TNF superfamily member 10)
- Tor1b (torsin family 1, member B)
- Trem1 (triggering receptor expressed on myeloid cells 1)
- Trex1 (three prime repair exonuclease 1)
- Tslp (thymic stromal lymphopoietin)
- Ube2l6 (ubiquitin-conjugating enzyme E2L 6)
- Ugcg (UDP-glucose ceramide glucosyltransferase)
- Xaf1 (XIAP associated factor 1)
- Xist (X inactive specific transcript)
- Zcchc2 (zinc finger CCHC-type containing 2)

Disease: influenza
A viral infectious disease that results in infection, located in respiratory tract, has material basis in Influenzavirus A (Alphainfluenzavirus), has material basis in Influenzavirus B (Betainfluenzavirus), or has material basis in Influenzavirus C (Gammainfluenzavirus), which are transmitted by droplet spread of oronasal secretions during coughing, sneezing, or talking from an infected person. It is a highly contagious disease that affects birds and mammals and has symptom chills, has symptom fever, has symptom sore throat, has symptom runny nose, has symptom muscle pains, has symptom severe headache, has symptom cough, and has symptom weakness.
Identifier: DOID:8469
Synonyms: flu; grippe; influenza with non-respiratory manifestation; influenza with other manifestations
Parent terms: is a respiratory system disease; is a Orthomyxoviridae Infections
Child terms with annotated genes: swine influenza (8); avian influenza (4); Human Influenza (111)
